HOXA2
Homo sapiens, Harmonizome dataset ChEA Transcription Factor Targets

homeobox A2. In vertebrates, the genes encoding the class of transcription factors called homeobox genes are found in clusters named A, B, C, and D on four separate chromosomes. Expression of these proteins is spatially and temporally regulated during embryonic development. This gene is part of the A cluster on chromosome 7 and encodes a DNA-binding transcription factor which may regulate gene expression, morphogenesis, and differentiation. The encoded protein may be involved in the placement of hindbrain segments in the proper location along the anterior-posterior axis during development. [provided by RefSeq, Jul 2008] (NCBI Entrez Gene Database, 3199)

Link: http://www.ncbi.nlm.nih.gov/gene/3199
Set type: transcription factor
Association: target gene-transcription factor associations from low-throughput or high-throughput transcription factor functional studies
Measurement: association by data aggregation

Genes (35):
ABCA8 ARHGAP18 ASB4 BAALC BLOC1S5 CCDC32 CD247 CHL1 DEPP1 FREM1 H2AC8 H2BC26 H2BC3 HMMR HOXA1 IDH2 KAT6B KIAA1755 LIN28B MED19 MEIS1 MIEF1 MYNN NGDN OTX1
PDGFRA PDPK1 PLEKHH2 POLR1H QKI RSBN1 SEPHS1 TSHZ1 TUBB4B ZFHX4
